Organism: Canis lupus familiaris
Source: Gene Ontology annotations
Aspect: biological process
Evidence codes: IEA electronic annotation

Genes annotated directly (1):
- TARBP2 (TARBP2 subunit of RISC loading complex): involved in, IEA

Further genes annotated to more specific terms (5):
DHX9 MDFIC TRIM27 UBP1 ZFP36

GO term: regulation of viral transcription
Any process that modulates the frequency, rate or extent of the transcription of the viral genome.
Identifier: GO:0046782
Parent terms: is a regulation of viral process
Regulates: regulates viral transcription
Child terms with annotated genes: negative regulation of viral transcription (3); positive regulation of viral transcription (2)
